# sptan1

Organism: Homo sapiens
Source: Harmonizome dataset GeneRIF Biological Term Annotations
Set type: biological term
Association: gene-biological term associations from literature-supported statements describing functions of genes
Measurement: association by literature curation

spectrin, alpha, non-erythrocytic 1. Spectrins are a family of filamentous cytoskeletal proteins that function as essential scaffold proteins that stabilize the plasma membrane and organize intracellular organelles. Spectrins are composed of alpha and beta dimers that associate to form tetramers linked in a head-to-head arrangement. This gene encodes an alpha spectrin that is specifically expressed in nonerythrocytic cells. The encoded protein has been implicated in other cellular functions including DNA repair and cell cycle regulation. Mutations in this gene are the cause of early infantile epileptic encephalopathy-5. Alternate splicing results in multiple transcript variants.[provided by RefSeq, Sep 2010] (NCBI Entrez Gene Database, 6709)

Genes (2):
SPTAN1 MLH1
